Organism: Homo sapiens
Source: Enrichr library lncHUB lncRNA Co-Expression
Set type: genes whose expression correlates most with the named gene across public RNA-seq samples
Resource: https://amp.pharm.mssm.edu/lnchub/

Genes (100):
OR5AK2 MAGEB18 PHLDA1 TRIM64B SH3TC2 SRGAP2 TRIM43B EXTL2 SEPTIN8 SPOCD1 IGFBP5 FAM78B PRAMEF12 CNIH3 SOX5 SHC4 DCBLD2 LAMA4 TRIM64C ARHGEF40 COPS8 CEP170 PRAMEF14 SLC15A5 ZSCAN4
SRPX SLAMF9 TEX48 ZNF536 RGS17 C8orf48 USP53 SSU72L6 ARL10 CHST6 SPRED3 GLT8D1 TRAF1 OR4F15 DNAH5 GNG2 FOXD3 OPRD1 CORO2B MEX3C LRAT SYTL5 SERPINE2 TAF11L12 NTNG1
CDH19 C1orf216 STC1 LOXL3 TTL RNF144A PLA2G2F SLC5A3 PRAMEF20 RTL1 KIAA1549L PRAMEF13 MAGEC2 PRAMEF1 INPP5F EHBP1 CALU TAF11L14 SRGAP2B TIMP3 LCTL OR10A6 DOCK7 MOSMO MMP16
PRICKLE2 UCN2 ACER2 SLC20A1 IL13RA2 MAP4K4 FAM180A SACS TNFRSF19 NRP2 SRGAP2C BMP8B FSTL5 ITGA7 SH2B3 COL19A1 NES VAT1L KCNH4 SLC14A1 ITGB3 TMEM244 TRIM62 TRIM64 FRMD4A

Set: DIRC3-AS1
